Organism: Homo sapiens
Source: Harmonizome dataset TargetScan Predicted Nonconserved microRNA Targets
Set type: microRNA
Association: target gene-microRNA associations predicted using nonconserved miRNA seed sequences
Measurement: association by computational motif search

Genes (224):
DYRK3, CNGB3, C16orf46, USB1, ARL2BP, CXCL2, SPATA13, PREPL, L2HGDH, PCDHGB7, MCPH1, JCHAIN, FGD5, ZBTB4, WASHC4, GPR22, C10orf90, GAPVD1, RB1, UTP25, SH2D4A, TARS1, DCAF4L2, SPANXN1, ITGAV,
LRRC10B, WFDC13, ZFP1, SOD2, ERLEC1, SCN3A, PCARE, PRNP, LIN52, TRAIP, PCDH9, SUPT4H1, MED14, GAD1, CBLN4, PPM1A, ZNF654, STX7, MCM4, ZNF451, MUC22, MYO9B, TMPO, TRAF5, AMER3,
SERPINE1, NOD2, ZBED10P, MRPL50, CST9, ROBO4, MAK16, CWC25, USP45, BCO2, TECPR1, KCNQ5, PLXNB2, ALKBH8, DIXDC1, SYNJ2, ERCC4, CEP70, DDX50, MRAP, TRIP13, ZDHHC2, ELMO1, SNRPG, RNF8,
ZNF136, SEMA4D, SNRPGP15, ZBTB8A, PMP2, DIS3L, KHDRBS3, SERF1A, KIF5B, NUDT15, ATP8B4, SBSPON, DYNC2H1, ZMYM1, CENPBD1P, RALB, ADCY7, SERF1B, LIMS1, BICD2, SLC26A2, EXOSC8, HEATR5A, NTRK2, ZXDC,
GOLGA6C, MIA2, TRIM44, MYF6, NIN, MACIR, KCNA4, CSTF1, TATDN3, CDC7, CRNKL1, CRISP1, SYNCRIP, TMLHE, SLMAP, AKR1D1, NEK1, RPL32, IFI44L, CCDC121, LARP4, NCAM2, RNF141, RAB27B, TRPM1,
GOLGA6A, POLM, GOLGA6B, GOLGA6D, PNPT1, GOLGA8B, TOR1AIP1, NOX4, LEFTY2, MCM10, ORC4, GOLGA8A, ZNF280C, CRISP2, ABCG5, DTWD1, C1D, MED28, ESR1, PRKCQ, APLN, IKBKE, PRR3, EML6, ZNF557,
TM9SF3, ANKLE2, VSX1, INAVA, MXRA5, CATSPERT, CRLF3, TRIM58, TECPR2, ANGEL2, PHAX, USP48, SLC19A2, CPAP, SPARC, HAS3, ABCA5, STRIP2, TEX36, RNF41, MYLK, ZMYM2, DNAJC10, GREB1, LVRN,
RAD54B, PTPRE, HAUS3, PWWP3B, KRTAP1-5, NSD2, SLC24A4, COPS7A, CASP12, NUDT16, LARP1B, MCM6, HBS1L, SPIN1, CCDC47, ABCB5, CDC50A, C15orf40, SFTA3, PPIA, SLC24A1, F13A1, SYTL5, CSMD3, DIMT1,
RPL4, NKX2-5, ERCC3, CRX, LRP10, SMDT1, CTH, STRBP, MS4A1, B3GALNT1, NALF1, FKBP15, ADGRL3, SLC35F3, PRTG, BBS7, TRIM52, SCD, NKX3-1, SARAF, ACSF3, PKD1L2, WDCP, STXBP4

Set: hsa-miR-215
Link: http://www.targetscan.org/cgi-bin/targetscan/vert_70/targetscan.cgi?mirg=hsa-miR-215
